GO term: chemical synaptic transmission, postsynaptic
Species: Mus musculus
Database: Gene Ontology annotations
Description: The part of synaptic transmission occurring in the post-synapse: a signal transduction pathway consisting of neurotransmitter receptor activation and its effects on postsynaptic membrane potential and the ionic composition of the postsynaptic cytosol.
Identifier: GO:0099565
Synonyms: postsynaptic process involved in chemical synaptic transmission
Parent terms: is a cell surface receptor signaling pathway; is a nervous system process; part of chemical synaptic transmission
Child terms with annotated genes: excitatory postsynaptic potential (71); inhibitory postsynaptic potential (15)
Aspect: biological process
Evidence codes: IDA direct assay; IEA electronic annotation; IEP expression pattern; IMP mutant phenotype

Genes annotated directly (6):
- Notch1 (notch 1): involved in, IDA (occurs in Schaffer collateral - CA1 synapse) PMID:21315255; IMP (occurs in Schaffer collateral - CA1 synapse) PMID:21315255
- Insyn1 (inhibitory synaptic factor 1): involved in, IDA (occurs in GABA-ergic synapse; occurs in hippocampal formation) PMID:27609886; IMP (occurs in GABA-ergic synapse; occurs in hippocampal formation) PMID:27609886
- Insyn2a (inhibitory synaptic factor 2A): involved in, IDA (occurs in GABA-ergic synapse; occurs in hippocampal formation) PMID:27609886; IMP (occurs in GABA-ergic synapse; occurs in hippocampal formation) PMID:27609886
- Eea1 (early endosome antigen 1): involved in, IDA (occurs in Schaffer collateral - CA1 synapse) PMID:17113235; IDA (occurs in glutamatergic synapse; occurs in hippocampal formation) PMID:17113235
- Anks1b (ankyrin repeat and sterile alpha motif domain containing 1B): involved in, IDA (occurs in Schaffer collateral - CA1 synapse) PMID:26085624; IEP (occurs in Schaffer collateral - CA1 synapse) PMID:26085624; IMP (occurs in Schaffer collateral - CA1 synapse) PMID:26085624
- Kcnk2 (potassium channel, subfamily K, member 2): involved in, IDA (occurs in Schaffer collateral - CA1 synapse) PMID:31728930; IDA (occurs in hippocampal formation) PMID:31728930; IMP (occurs in Schaffer collateral - CA1 synapse) PMID:31728930; IMP (occurs in hippocampal formation) PMID:31728930

Genes annotated directly: involved in, IEA (14):
- Chrnd (cholinergic receptor, nicotinic, delta polypeptide)
- Chrnb1 (cholinergic receptor nicotinic beta 1 subunit)
- Chrnb2 (cholinergic receptor nicotinic beta 2 subunit)
- Chrnb3 (cholinergic receptor, nicotinic, beta polypeptide 3)
- Chrna2 (cholinergic receptor nicotinic alpha 2 subunit)
- Chrnb4 (cholinergic receptor, nicotinic, beta polypeptide 4)
- Chrna9 (cholinergic receptor, nicotinic, alpha polypeptide 9)
- Chrna1 (cholinergic receptor nicotinic alpha 1 subunit)
- Chrna5 (cholinergic receptor, nicotinic, alpha polypeptide 5)
- Chrna6 (cholinergic receptor, nicotinic, alpha polypeptide 6)
- Chrng (cholinergic receptor, nicotinic, gamma polypeptide)
- Chrm5 (cholinergic receptor, muscarinic 5)
- Chrna10 (cholinergic receptor, nicotinic, alpha polypeptide 10)
- Chrne (cholinergic receptor, nicotinic, epsilon polypeptide)

Complexes and other annotated entities (10):
- Muscle-type nicotinic acetylcholine receptor complex, alpha1-beta1-delta-epsilon: involved in, IEA
- Muscle-type nicotinic acetylcholine receptor complex, alpha1-beta1-delta-gamma: involved in, IEA
- Neuronal nicotinic acetylcholine receptor complex, 2xalpha4-3xbeta2: involved in, IEA
- Neuronal nicotinic acetylcholine receptor complex, 3xalpha4-2xbeta2: involved in, IEA
- Neuronal nicotinic acetylcholine receptor complex, alpha3-alpha6-beta2-beta3: involved in, IEA
- Neuronal nicotinic acetylcholine receptor complex, alpha3-alpha6-beta4: involved in, IEA
- Neuronal nicotinic acetylcholine receptor complex, alpha4-alpha5-beta2: involved in, IEA
- Neuronal nicotinic acetylcholine receptor complex, alpha7: involved in, IEA
- Neuronal nicotinic acetylcholine receptor complex, alpha7-beta2: involved in, IEA
- Neuronal nicotinic acetylcholine receptor complex, alpha9-alpha10: involved in, IEA

Further genes annotated to more specific terms (61):
Adora1, Adora2a, Adrb1, Adrb2, Atxn1, Bdnf, Begain, Cdk5, Chrna3, Chrna4, Chrna7, Ckap5, Cntnap2, Cx3cl1, Dgki, Drd4, Fmr1, Gabrb3, Ghrl, Glra1, Glra2, Glra3, Glra4, Glrb, Gria2,
Grid2, Grik1, Grik2, Grik5, Grin1, Grin2a, Grin2b, Grin2c, Grin2d, Hcrt, Lrrk2, Mecp2, Mef2c, Met, Mpp2, Nlgn3, Npas4, Npff, Oprm1, P2rx1, P2rx2, P2rx3, P2rx4, P2rx5, P2rx6,
P2rx7, Ppp1r9a, Ppp3ca, Rab3gap1, Sez6, Slc17a7, Slc1a7, Slc29a1, Snca, Syt1, Trpv1
